Organism: Homo sapiens
Source: Harmonizome dataset GWAS Catalog SNP-Phenotype Associations
Set type: phenotype
Association: gene-phenotype associations by manual GWAS curation
Measurement: genetic association by data aggregation from genome-wide association and other genetic association studies

Genes (7):
- GNAS-AS1 (GNAS antisense RNA 1)
- CCSER1 (coiled-coil serine rich protein 1)
- THADA (THADA armadillo repeat containing)
- LNX1 (ligand of numb-protein X 1)
- CPQ (carboxypeptidase Q)
- C1QL1 (complement C1q like 1)
- DNHD1 (dynein heavy chain domain 1)

Gene set: DNA methylation (variation)
Link: https://www.ebi.ac.uk/gwas/search?query=DNA methylation (variation)
